malate metabolic process
Candidozyma auris, Gene Ontology annotations

The chemical reactions and pathways involving malate, the anion of hydroxybutanedioic acid, a chiral hydroxydicarboxylic acid. The (+) enantiomer is an important intermediate in metabolism as a component of both the TCA cycle and the glyoxylate cycle.

Identifier: GO:0006108
Synonyms: malate metabolism
Parent terms: is a dicarboxylic acid metabolic process
Aspect: biological process
Evidence codes: IEA electronic annotation

Genes annotated directly: acts upstream of or within, IEA (7):
B9J08_000694, B9J08_003466, B9J08_005497, CJI97_000695, CJI97_000765, CJI97_003540, CJI97_005579
